Organism: Homo sapiens
Source: Gene Ontology annotations
Aspect: biological process
Evidence codes: IBA biological aspect of ancestor; IDA direct assay; IMP mutant phenotype

Genes annotated directly (9):
- AKR1A1 (aldo-keto reductase family 1 member A1): involved in, IDA PMID:18276838
- AKR1B1 (aldo-keto reductase family 1 member B): involved in, IMP PMID:20837989
- AKR1B10 (aldo-keto reductase family 1 member B10): involved in, IMP PMID:20837989
- AKR1C1 (aldo-keto reductase family 1 member C1): involved in, IMP PMID:20837989; IBA
- AKR1C2 (aldo-keto reductase family 1 member C2): involved in, IMP PMID:20837989; IBA
- AKR1C3 (aldo-keto reductase family 1 member C3): involved in, IMP PMID:20837989; IBA
- AKR1C4 (aldo-keto reductase family 1 member C4): involved in, IMP PMID:20837989; IBA
- AKR7A2 (aldo-keto reductase family 7 member A2): involved in, IMP PMID:20837989
- CBR4 (carbonyl reductase 4): involved in, IMP PMID:20837989

GO term: daunorubicin metabolic process
The chemical reactions and pathways involving daunorubicin, a chemotherapeutic of the anthracycline family that is given as a treatment for some types of cancer.
Identifier: GO:0044597
Parent terms: is a glycoside metabolic process; is a polyketide metabolic process; is a ketone metabolic process
